Gene set: Omegasome
Species: Homo sapiens
Database: Enrichr library Jensen COMPARTMENTS
Set type: proteins located in a subcellular compartment
Resource: http://compartments.jensenlab.org/

Genes (46):
- AMPH (amphiphysin)
- ATG12 (autophagy related 12)
- ATG13 (autophagy related 13)
- ATG14 (autophagy related 14)
- ATG16L1 (autophagy related 16 like 1)
- ATG3 (autophagy related 3)
- ATG5 (autophagy related 5)
- ATG7 (autophagy related 7)
- BECN1 (beclin 1)
- CAPZB (capping actin protein of muscle Z-line subunit beta)
- CD300C (CD300c molecule)
- CYB5A (cytochrome b5 type A)
- EFNA5 (ephrin A5)
- EMC6 (ER membrane protein complex subunit 6)
- EPG5 (ectopic P-granules 5 autophagy tethering factor)
- FUS (FUS DNA/RNA binding protein)
- GABARAPL1 (GABA type A receptor associated protein like 1)
- GABARAPL2 (GABA type A receptor associated protein like 2)
- MAP1LC3B (microtubule associated protein 1 light chain 3 beta)
- MTM1 (myotubularin 1)
- MTMR6 (myotubularin related protein 6)
- MUCL1 (mucin like 1)
- NBR1 (NBR1 autophagy cargo receptor)
- OPTN (optineurin)
- OSTF1 (osteoclast stimulating factor 1)
- P2RX7 (purinergic receptor P2X 7)
- PI3 (peptidase inhibitor 3)
- PIK3C3 (phosphatidylinositol 3-kinase catalytic subunit type 3)
- PIK3R4 (phosphoinositide-3-kinase regulatory subunit 4)
- PRKN (parkin RBR E3 ubiquitin protein ligase)
- RAB1A (RAB1A, member RAS oncogene family)
- RAB1B (RAB1B, member RAS oncogene family)
- RAB5A (RAB5A, member RAS oncogene family)
- RB1CC1 (RB1 inducible coiled-coil 1)
- RHEB (Ras homolog, mTORC1 binding)
- SPECC1 (sperm antigen with calponin homology and coiled-coil domains 1)
- SQSTM1 (sequestosome 1)
- TMOD4 (tropomodulin 4)
- TOMM20 (translocase of outer mitochondrial membrane 20)
- TRAPPC8 (trafficking protein particle complex subunit 8)
- ULK1 (unc-51 like autophagy activating kinase 1)
- ULK2 (unc-51 like autophagy activating kinase 2)
- VMP1 (vacuole membrane protein 1)
- WIPI1 (WD repeat domain, phosphoinositide interacting 1)
- WIPI2 (WD repeat domain, phosphoinositide interacting 2)
- ZFYVE1 (zinc finger FYVE-type containing 1)
